mitochondrial intermembrane space chaperone complex
Canis lupus familiaris, Gene Ontology annotations

mitochondrial protein-containing complex localised in the mitochondrial inner membrane space that chaperones proteins to the TIM22 complex for insertion into the mitochondrial inner membrane.

Identifier: GO:0042719
Synonyms: small TIM complex
Parent terms: is a mitochondrial protein-containing complex; part of mitochondrial intermembrane space
Aspect: cellular component
Evidence codes: IBA biological aspect of ancestor; IEA electronic annotation

Genes annotated directly (6):
- TIMM10 (translocase of inner mitochondrial membrane 10): part of, IEA
- LMNB2 (lamin B2): part of, IEA
- TIMM10B (translocase of inner mitochondrial membrane 10B): part of, IBA; IEA
- A0A8I3NLQ5: part of, IBA
- A0A8I3PWA2: part of, IBA
- TIMM9 (translocase of inner mitochondrial membrane 9): part of, IBA; IEA
